# t-lymphoblastoid cell line

Organism: Homo sapiens
Source: Harmonizome dataset TISSUES Text-mining Tissue Protein Expression Evidence Scores
Set type: tissue
Association: protein-tissue associations from automated text-mining of biomedical literature
Measurement: association by text-mining

Genes (60):
- IL2 (interleukin 2)
- DCK (deoxycytidine kinase)
- PARP9 (poly(ADP-ribose) polymerase family member 9)
- ADA (adenosine deaminase)
- MT4 (metallothionein 4)
- ST3GAL2 (ST3 beta-galactoside alpha-2,3-sialyltransferase 2)
- CD4 (CD4 molecule)
- ABCC11 (ATP binding cassette subfamily C member 11)
- AKTIP (AKT interacting protein)
- CACNA2D4 (calcium voltage-gated channel auxiliary subunit alpha2delta 4)
- POLD1 (DNA polymerase delta 1, catalytic subunit)
- CDA (cytidine deaminase)
- ADK (adenosine kinase)
- ABCC4 (ATP binding cassette subfamily C member 4 (PEL blood group))
- ST3GAL1 (ST3 beta-galactoside alpha-2,3-sialyltransferase 1)
- SLC45A2 (solute carrier family 45 member 2)
- THY1 (Thy-1 cell surface antigen)
- DGUOK (deoxyguanosine kinase)
- TAT (tyrosine aminotransferase)
- NEU2 (neuraminidase 2)
- IFNA1 (interferon alpha 1)
- MUC7 (mucin 7, secreted)
- USH2A (usherin)
- CDK6 (cyclin dependent kinase 6)
- B2M (beta-2-microglobulin)
- PDE12 (phosphodiesterase 12)
- DUT (deoxyuridine triphosphatase)
- JUN (Jun proto-oncogene, AP-1 transcription factor subunit)
- NT5E (5'-nucleotidase ecto)
- SPN (sialophorin)
- ABCB1 (ATP binding cassette subfamily B member 1)
- IL7 (interleukin 7)
- PCSK7 (proprotein convertase subtilisin/kexin type 7)
- CD2 (CD2 molecule)
- CR2 (complement C3d receptor 2)
- VIL1 (villin 1)
- TK1 (thymidine kinase 1)
- TFRC (transferrin receptor)
- HADHA (hydroxyacyl-CoA dehydrogenase trifunctional multienzyme complex subunit alpha)
- TMEM11 (transmembrane protein 11)
- C1R (complement C1r)
- CD80 (CD80 molecule)
- ERVW-1 (endogenous retrovirus group W member 1, envelope)
- HLA-A (major histocompatibility complex, class I, A)
- CDIPT (CDP-diacylglycerol--inositol 3-phosphatidyltransferase)
- PDLIM7 (PDZ and LIM domain 7)
- MUC5B (mucin 5B, oligomeric mucus/gel-forming)
- MUC1 (mucin 1, cell surface associated)
- LCK (LCK proto-oncogene, Src family tyrosine kinase)
- LARS1 (leucyl-tRNA synthetase 1)
- PCLAF (PCNA clamp associated factor)
- GYPC (glycophorin C (Gerbich blood group))
- CXCL5 (C-X-C motif chemokine ligand 5)
- CFH (complement factor H)
- F10 (coagulation factor X)
- CXCL8 (C-X-C motif chemokine ligand 8)
- PLG (plasminogen)
- ITGAM (integrin subunit alpha M)
- CSF2 (colony stimulating factor 2)
- TNF (tumor necrosis factor)
